myoblast development
Homo sapiens, Gene Ontology annotations

The process whose specific outcome is the progression of the myoblast over time, from its formation to the mature structure. A myoblast is a mononucleate cell type that, by fusion with other myoblasts, gives rise to the myotubes that eventually develop into skeletal muscle fibers.

Identifier: GO:0048627
Parent terms: is a cell development; part of myoblast differentiation
Aspect: biological process
Evidence codes: IEA electronic annotation; ISS sequence or structural similarity

Genes annotated directly (3):
- MEGF10 (multiple EGF like domains 10): involved in, IEA
- SDC1 (syndecan 1): involved in, ISS; IEA
- SOX15 (SRY-box transcription factor 15): involved in, ISS (occurs in skeletal muscle myoblast) PMID:15367664
